# EXOC2

Organism: Homo sapiens
Source: Enrichr library Enrichr Submissions TF-Gene Coocurrence
Set type: genes that most often occur with a transcription factor in gene lists submitted by users
Resource: http://amp.pharm.mssm.edu/Enrichr

Genes (299):
ABR ACTB ACTN1 ACTN4 ACTR2 ACTR3 ADD3 AGAP1 AHNAK AKAP12 AKAP13 AKT3 ALCAM ALDOA ANKRD11 ANXA1 ANXA2 ANXA6 AP2B1 AP3B1 APP ARFGEF1 ARHGAP12 ARHGAP26 ARID1B
ASAP1 ASCC3 ASPH ATP1A1 ATP2A2 ATP2B1 ATP2B4 ATP6V1A ATP6V1C1 ATXN1 AURKB BCLAF1 BHLHE40 CADM1 CADPS2 CAMK2D CAND1 CANX CAPN2 CAPRIN1 CBLB CCND1 CD44 CD47 CDK6
CDKN1A CELF2 CELSR1 CHD6 CHD9 CHEK2 CISD2 CKAP5 CLASP1 CLTC COPB1 CPEB4 CRIM1 CSE1L CTDSP2 CTNNB1 CTSC CUL1 CUX1 CYFIP2 DDR2 DDX21 DHX15 DHX8 DLC1
DLG1 DNM1L DNPEP DOCK1 DOCK9 DPYSL2 DST DYNC1H1 EDEM3 EEA1 EEF1A1 EFR3A EGFR EGR1 EHD4 EIF4G3 ELMO1 ENO1 EPRS1 EPS15 ERBIN ERC1 ESYT2 ETS1 ETV6
EXOC4 EXOC5 EXOC6 EXOC7 EZR FANCA FASN FAT1 FEM1C FKBP5 FLNB FN1 FNDC3B FOXP1 FRYL FYN G3BP2 GFPT1 GLG1 GLS GMDS GNAS GOT1 GPD2 GPI
GRB10 GSE1 GSK3B GSN HDAC4 HHAT HIF1A HNRNPM HNRNPU HOOK1 HOOK2 HOOK3 HSP90AA1 HSP90AB1 HSPA4 HSPA5 HSPA8 HSPH1 IARS1 IGF1R IGF2R IPO5 IQGAP1 IQGAP2 ITGA6
ITGB1 ITM2C ITPR1 JAK1 JARID2 KIFAP3 KLF6 KPNB1 LDHA LMNA LMNB1 LNPEP LPP LRBA LRIG1 LRPPRC MACF1 MAD1L1 MAN2A1 MAP1B MAP3K1 MAP4K4 MAPK1 MAPK14 MATR3
MBNL1 MRPS12 MRPS7 MRTFA MSN MTHFD1 MTHFD1L MYC MYCBP2 MYH10 MYH9 MYO5A MYOF NAV2 NCKAP1 NCOA3 NCOR2 NEDD4 NEK7 NF1 NFIA NFKB1 NIPBL NPPC NR3C1
NSF NUP153 OPA1 OSBPL8 OXR1 PARD3 PARP1 PCDHB16 PDCD6IP PDE4D PDE4DIP PDPK1 PDS5B PFKP PI4KA PICALM PIGU PIK3R1 PITRM1 PJA2 PKM PKN1 PLEC POLR1B POLR1G
PPP1CB PPP1R12A PPP3CA PRG2 PRKACB PRKAR1A PRKAR2B PRKCA PRKCSH PRNP PSAP PSD3 PSMD1 PTK2 PTP4A3 PTPRK PXDN RAB10 RAB8B RABGAP1L RASA1 RASA3 ROBO1 ROCK2 RORA
RTN4 RUNX1 SCARB2 SEC31A SERPINB8 SGK1 SH3KBP1 SMAD3 SMARCA2 SMC3 SMIM29 SND1 SPTBN1 STAT1 STAT3 STK39 STXBP5 SVIL SYNE1 TARS1 TBL1XR1 TCF12 TFRC TIAM1 TJP1
TMPO TNPO1 TNS3 TPM1 TRAF3 TRIO TRIP12 TUBB TXNRD1 UBR5 USP9X UTRN VCP VIM VPS41 WDFY3 WDR1 WNK1 XRCC5 YWHAE YWHAZ ZEB2 ZFHX3 ZMIZ1
